microRNA set: negative regulation of oxidative stress-induced neuron death (GO:1903204)
Species: Mus musculus
Database: miEAA, GO Annotations indirect mature

microRNAs (20):
- mmu-miR-146a-5p
- mmu-miR-148a-3p
- mmu-miR-183-5p
- mmu-miR-185-5p
- mmu-miR-19b-3p
- mmu-miR-200a-3p
- mmu-miR-203-5p
- mmu-miR-20a-5p
- mmu-miR-223-3p
- mmu-miR-297a-5p
- mmu-miR-3059-5p
- mmu-miR-324-3p
- mmu-miR-344d-3p
- mmu-miR-344e-3p
- mmu-miR-410-3p
- mmu-miR-434-3p
- mmu-miR-680
- mmu-miR-690
- mmu-miR-9-5p
- mmu-miR-98-5p
